Gene set: positive regulation of cellular component biogenesis (GO:0044089)
Species: Danio rerio
Database: FishEnrichr library GO Biological Process 2018
Set type: genes annotated to a Gene Ontology biological process

Genes (13):
- pfn2b (profilin 2b)
- ephb3a (eph receptor B3a)
- clstn2a (calsyntenin 2a)
- clstn1 (calsyntenin 1)
- synpo2lb (synaptopodin 2-like b)
- clstn3 (calsyntenin 3)
- si:ch211-276c2
- synpo2la (synaptopodin 2-like a)
- pfn2a (profilin 2a)
- pfn1 (profilin 1)
- cemip2 (cell migration inducing hyaluronidase 2)
- vegfaa (vascular endothelial growth factor Aa)
- synpo2b (synaptopodin 2b)
